microRNA set: Fos
Species: Mus musculus
Database: miEAA, TransmiR Transcription factors precursor

microRNAs (160):
mmu-mir-128-1, mmu-mir-1956, mmu-mir-324, mmu-mir-704, mmu-mir-7039, mmu-mir-6374, mmu-mir-3092, mmu-mir-1970c, mmu-mir-3960, mmu-mir-12196, mmu-mir-12191, mmu-mir-7042, mmu-mir-6917, mmu-mir-7656, mmu-mir-3069, mmu-mir-214, mmu-mir-7014, mmu-mir-339, mmu-mir-139, mmu-mir-6943, mmu-mir-3971, mmu-mir-7078, mmu-mir-5131, mmu-mir-12203, mmu-mir-6905,
mmu-mir-185, mmu-mir-5113, mmu-mir-28a, mmu-mir-29c, mmu-mir-7077, mmu-mir-6932, mmu-mir-7084, mmu-mir-6996, mmu-mir-6361, mmu-mir-7059, mmu-mir-30e, mmu-mir-6896, mmu-mir-6921, mmu-mir-6904, mmu-mir-9769, mmu-mir-7020, mmu-mir-6386, mmu-mir-3473d, mmu-mir-8115, mmu-mir-155, mmu-mir-132, mmu-mir-330, mmu-mir-6417, mmu-mir-3089, mmu-mir-7040,
mmu-mir-6999, mmu-mir-7017, mmu-mir-8098, mmu-mir-8105, mmu-mir-1983, mmu-mir-103-2, mmu-mir-212, mmu-mir-12188, mmu-mir-6546, mmu-mir-6984, mmu-mir-1929, mmu-mir-1192, mmu-mir-6992, mmu-mir-7683, mmu-mir-7648, mmu-mir-3473e, mmu-mir-140, mmu-mir-3547, mmu-mir-148b, mmu-mir-101c, mmu-mir-6908, mmu-mir-12182, mmu-mir-7666, mmu-mir-491, mmu-mir-7073,
mmu-mir-3100, mmu-mir-22, mmu-mir-12185, mmu-mir-7081, mmu-mir-5625, mmu-mir-5134, mmu-mir-2861, mmu-mir-6963, mmu-mir-6541, mmu-mir-5621, mmu-mir-5619, mmu-mir-6945, mmu-mir-6402, mmu-mir-7049, mmu-mir-8102, mmu-mir-7050, mmu-mir-9-1, mmu-mir-706, mmu-mir-6959, mmu-mir-12201, mmu-mir-698, mmu-mir-3572, mmu-mir-6236, mmu-mir-1291, mmu-mir-3083b,
mmu-mir-6965, mmu-mir-125b-2, mmu-mir-6922, mmu-mir-664, mmu-mir-466j, mmu-mir-301a, mmu-mir-3104, mmu-mir-3093, mmu-mir-6920, mmu-mir-6376, mmu-mir-6980, mmu-mir-7011, mmu-mir-6988, mmu-mir-5124a, mmu-mir-33, mmu-mir-1938, mmu-mir-7089, mmu-mir-709, mmu-mir-3618, mmu-mir-199a-2, mmu-mir-7119, mmu-mir-8096, mmu-mir-3081, mmu-mir-6919, mmu-mir-5133,
mmu-mir-3101, mmu-mir-7a-1, mmu-mir-6981, mmu-mir-130c, mmu-mir-6353, mmu-mir-6962, mmu-mir-6910, mmu-mir-6927, mmu-mir-30c-1, mmu-mir-3109, mmu-mir-5616, mmu-mir-1945, mmu-mir-7036b, mmu-mir-6957, mmu-mir-21a, mmu-mir-6987, mmu-mir-101b, mmu-mir-6391, mmu-mir-6977, mmu-mir-8114, mmu-mir-5103, mmu-mir-677, mmu-mir-1948, mmu-mir-6944, mmu-mir-1982,
mmu-mir-128-2, mmu-mir-151, mmu-mir-8095, mmu-mir-7074, mmu-mir-7091, mmu-mir-1942, mmu-mir-29b-2, mmu-mir-1306, mmu-mir-3098, mmu-mir-6931
